B cell proliferation
Xenopus tropicalis, Gene Ontology annotations

The expansion of a B cell population by cell division. Follows B cell activation.

Identifier: GO:0042100
Synonyms: B lymphocyte proliferation; B-cell proliferation; B-lymphocyte proliferation
Parent terms: is a B cell activation; is a lymphocyte proliferation
Child terms with annotated genes: B cell proliferation involved in immune response (1)
Aspect: biological process
Evidence codes: IEA electronic annotation

Genes annotated directly (1):
- cd40lg (CD40 ligand (TNF superfamily, member 5, hyper-IgM syndrome)): acts upstream of or within, IEA

Further genes annotated to more specific terms (1):
cd19
